Relations of Homo sapiens CRY2 in MSigDB transcription factor motif sets, through Pathway Commons

CRY2 has its expression controlled by ARNT; DBP; E4F1; EGR4; FOXA1; FOXJ1; FOXO4; GATA1; HNF4A; SP1; SRY.